Organism: Homo sapiens
Source: Harmonizome dataset HPO Gene-Disease Associations
Set type: phenotype
Association: gene-phenotype associations by mapping disease genes to disease phenotypes
Measurement: association by data aggregation

Genes (17):
- FLNA (filamin A)
- PRKAR1A (protein kinase cAMP-dependent type I regulatory subunit alpha)
- EVC (EvC ciliary complex subunit 1)
- NPR2 (natriuretic peptide receptor 2)
- IHH (Indian hedgehog signaling molecule)
- EVC2 (EvC ciliary complex subunit 2)
- EIF2AK3 (eukaryotic translation initiation factor 2 alpha kinase 3)
- TRPS1 (transcriptional repressor GATA binding 1)
- ATR (ATR checkpoint kinase)
- DYM (dymeclin)
- FGFR3 (fibroblast growth factor receptor 3)
- IFT172 (intraflagellar transport 172)
- GDF5 (growth differentiation factor 5)
- RMRP (RNA component of mitochondrial RNA processing endoribonuclease)
- RUNX2 (RUNX family transcription factor 2)
- COL2A1 (collagen type II alpha 1 chain)
- SRCAP (Snf2 related CREBBP activator protein)

Gene list: cone-shaped epiphyses of the phalanges of the hand
A cone-shaped appearance of the epiphyses of the fingers of the hand, producing a 'ball-in-a-socket' appearance. The related entity 'angel-shaped' epiphysis refers to a pronounced cone-shaped epiphysis in combination with a pseudoepiphysis at the distal end of a phalanx. (Human Phenotype Ontology, HP_0010230)
Link: http://compbio.charite.de/hpoweb/showterm?id=HP:0010230
